progressive multifocal leukoencephalopathy
Danio rerio, Alliance of Genome Resources disease annotations

A viral infectious disease that involves reactivation of JC polyomavirus (Betapolyomavirus secuhominis) in immune-compromised individuals which causes the loss of white matter (which is made up of myelin, a substance the surrounds and protects nerve fibers) in multiple areas of the brain. The symptoms include hemiparesis, aphasia, dysarthria, hemianopia, cognitive impairment and coma.

Identifier: DOID:643
Synonyms: JC polyomavirus encephalitis; JC polyomavirus encephalopathies; JC polyomavirus encephalopathy; PML; progressive multifocal leukoencephalopathies
Parent terms: is a demyelinating disease; is a viral encephalitis; is a Polyomavirus Infections; is a Leukoencephalopathies; is a Slow Virus Diseases
Evidence codes: IEA electronic annotation

Associated genes (2):
- neflb (neurofilament light chain b): marker via orthology, IEA based on NEFL (Hsa)
- nefla (neurofilament light chain a): marker via orthology, IEA based on NEFL (Hsa)
